Cancer cell, Brain, Ependymoma
Homo sapiens, CellMarker 2.0

Cell Ontology: CL:0001064
Papers: Single-Cell RNA Sequencing of Childhood Ependymoma Reveals Neoplastic Cell Subpopulations That Impact Molecular Classification and Etiology. Cell reports 2020 (PMID 32783945)
Tissue: Brain
Condition: Ependymoma

Marker genes (3):
- DNAAF1 (dynein axonemal assembly factor 1): experiment (PMID 32783945)
- CAPS (calcyphosine): experiment (PMID 32783945)
- RSPH1 (radial spoke head component 1): experiment (PMID 32783945)
